# congenital disorder of glycosylation Icc

Organism: Saccharomyces cerevisiae S288C
Source: Alliance of Genome Resources disease annotations
Evidence codes: IEA electronic annotation

A congenital disorder of glycosylation type I characterized by developmental delay, impaired intellectual development, and mild facial dysmorphism associated with abnormal serum transferrin isoelectic focusing consistent with a type 1 pattern that has material basis in hemizygous mutation in the MAGT1 gene on chromosome Xq21.1.

Associated genes (2):
- OST3 (dolichyl-diphosphooligosaccharide--protein glycotransferase OST3): implicated via orthology, IEA based on MAGT1 (Hsa)
- OST6 (dolichyl-diphosphooligosaccharide--protein glycotransferase): implicated via orthology, IEA based on MAGT1 (Hsa)

Identifier: DOID:0111839
Synonyms: CDG1CC; congenital disorder of glycosylation type 1cc; congenital disorder of glycosylation type Icc
Parent terms: is a congenital disorder of glycosylation type I; is a X-linked recessive disease
